Cell type: Stem cell, Prostate, Neuroendocrine prostate cancer
Species: Homo sapiens
Database: CellMarker 2.0
Cell Ontology: CL:0000034
Papers: BRN4 Is a Novel Driver of Neuroendocrine Differentiation in Castration-Resistant Prostate Cancer and Is Selectively Released in Extracellular Vesicles with BRN2. Clinical cancer research : an official journal of the American Association for 2019 (PMID 31371344)
Tissue: Prostate
Condition: Neuroendocrine prostate cancer

Marker genes (2):
- CD44 (CD44 molecule (IN blood group)): experiment (PMID 31371344)
- SOX2 (SRY-box transcription factor 2): experiment (PMID 31371344)
